microRNA set: mir-183
Organism: Homo sapiens
Source: miEAA, miRBase Family precursor

microRNAs (1):
- hsa-mir-183
